# positive regulation of defense response to virus by host

Organism: Rattus norvegicus
Source: Gene Ontology annotations
Aspect: biological process
Evidence codes: IBA biological aspect of ancestor; IDA direct assay; IEA electronic annotation; ISO sequence orthology; ISS sequence or structural similarity

Any host process that results in the promotion of antiviral immune response mechanisms, thereby limiting viral replication.

Genes annotated directly (9):
- Cgas (cyclic GMP-AMP synthase): involved in, IBA; IEA; ISO
- Pqbp1 (polyglutamine binding protein 1): involved in, ISS; ISO
- Tomm70 (translocase of outer mitochondrial membrane 70): involved in, ISS; IEA; ISO
- Il27 (interleukin 27): acts upstream of or within, ISO
- Mavs (mitochondrial antiviral signaling protein): acts upstream of or within, ISO | involved in, ISS; IEA; ISO
- Hsp90aa1 (heat shock protein 90 alpha family class A member 1): involved in, ISS; IEA; ISO
- Il23a (interleukin 23 subunit alpha): involved in, IBA; IEA; ISO
- Il4 (interleukin 4): involved in, IDA PMID:9721086
- Eif2ak4 (eukaryotic translation initiation factor 2 alpha kinase 4): involved in, ISS; ISO

Genes annotated directly: involved in, ISO (13):
Ercc6, Il12rb1, Il23r, Pbld1, Pml, Ptpn22, Selenok, Stat1, Stat4, Treml4, Trim44, Zdhhc1, Zdhhc11

Genes annotated directly: involved in, IEA; ISO (11):
Sting1 Il12b Traf3ip2 Sin3a Dtx3l Parp9 Aim2 Pycard Zc3h12a Trim6 Rig1

Identifier: GO:0002230
Synonyms: positive regulation of antiviral response by host; up regulation of antiviral response by host; up-regulation of antiviral response by host; upregulation of antiviral response by host
Parent terms: is a regulation of defense response to virus by host
